Organism: Homo sapiens
Source: Harmonizome dataset GO Biological Process Annotations 2015
Set type: biological process

Genes (29):
RUBCN, MTOR, TIGAR, WDR6, QSOX1, CLN3, ATG7, TBC1D14, CHMP4B, RNF5, CHMP4A, LZTS1, NPC1, TP53, KIF25, SIRT2, GATA4, TLK2, ZKSCAN3, PINK1, HTR2B, DAP, NRBP2, AKT1, MT3,
HERC1, SCFD1, RASIP1, BCL2

Gene list: negative regulation of autophagy
Any process that stops, prevents, or reduces the frequency, rate or extent of autophagy. Autophagy is the process in which cells digest parts of their own cytoplasm. (Gene Ontology, GO_0010507)
Link: http://amigo.geneontology.org/amigo/term/GO:0010507
